Organism: Danio rerio
Source: Gene Ontology annotations
Aspect: biological process
Evidence codes: IBA biological aspect of ancestor; IEA electronic annotation

Genes annotated directly (2):
- hmgcll1 (3-hydroxy-3-methylglutaryl-CoA lyase like 1): involved in, IBA
- si:ch211-198n5.11 (si:ch211-198n5.11): involved in, IBA; IEA

GO term: L-leucine catabolic process
The chemical reactions and pathways resulting in the breakdown of L-leucine.
Identifier: GO:0006552
Synonyms: L-leucine breakdown; L-leucine catabolism; L-leucine degradation
Parent terms: is a L-leucine metabolic process; is a branched-chain amino acid catabolic process; is a proteinogenic amino acid catabolic process
